Relations of Homo sapiens NCOA3 in MSigDB transcription factor motif sets, through Pathway Commons

NCOA3 has its expression controlled by MAF; MAZ; NR3C1; PAX4; PGR; PITX2; POU2F1; STAT1.